Gene set: Childhood Onset
Species: Homo sapiens
Database: Harmonizome dataset DisGeNET Gene-Phenotype Associations
Description: Onset of disease at the age of between 1 and 5 years. (Human Phenotype Ontology, HP_0011463)
Link: https://www.disgenet.org/browser/0/1/0/C1837352
Set type: phenotype
Association: gene-phenotype associations curated from genetic association studies
Measurement: genetic association by data aggregation from genome-wide association and other genetic association studies

Genes (56):
- AAAS (aladin WD repeat nucleoporin)
- ADGRV1 (adhesion G protein-coupled receptor V1)
- ALAS2 (5'-aminolevulinate synthase 2)
- ALS2 (alsin Rho guanine nucleotide exchange factor ALS2)
- AMN (amnion associated transmembrane protein)
- CHRNA4 (cholinergic receptor nicotinic alpha 4 subunit)
- CLCN1 (chloride voltage-gated channel 1)
- COL9A1 (collagen type IX alpha 1 chain)
- COL9A2 (collagen type IX alpha 2 chain)
- CRB1 (crumbs cell polarity complex component 1)
- CUBN (cubilin)
- DIAPH1 (diaphanous related formin 1)
- DMD (dystrophin)
- DYNC1H1 (dynein cytoplasmic 1 heavy chain 1)
- EMD (emerin)
- F13A1 (coagulation factor XIII A chain)
- F2 (coagulation factor II, thrombin)
- FECH (ferrochelatase)
- FLVCR1 (FLVCR choline and heme transporter 1)
- FRG1 (FSHD region gene 1)
- GABRG2 (gamma-aminobutyric acid type A receptor subunit gamma2)
- GCH1 (GTP cyclohydrolase 1)
- GDAP1 (ganglioside induced differentiation associated protein 1)
- GUCY2D (guanylate cyclase 2D, retinal)
- HABP2 (hyaluronan binding protein 2)
- LIMS2 (LIM zinc finger domain containing 2)
- MECP2 (methyl-CpG binding protein 2)
- MTHFR (methylenetetrahydrofolate reductase)
- MYH7 (myosin heavy chain 7)
- NLGN3 (neuroligin 3)
- NLGN4X (neuroligin 4 X-linked)
- OCRL (OCRL inositol polyphosphate-5-phosphatase)
- PLA2G6 (phospholipase A2 group VI)
- PLCE1 (phospholipase C epsilon 1)
- PLEKHG5 (pleckstrin homology and RhoGEF domain containing G5)
- PMP22 (peripheral myelin protein 22)
- PNKD (PNKD metallo-beta-lactamase domain containing)
- PRNP (prion protein (Kanno blood group))
- PRPS1 (phosphoribosyl pyrophosphate synthetase 1)
- RPS29 (ribosomal protein S29)
- SCN1A (sodium voltage-gated channel alpha subunit 1)
- SH3BP2 (SH3 domain binding protein 2)
- SMPX (small muscle protein X-linked)
- SNRPN (small nuclear ribonucleoprotein polypeptide N)
- SPART (spartin)
- SPG11 (SPG11 vesicle trafficking associated, spatacsin)
- SYNE1 (spectrin repeat containing nuclear envelope protein 1)
- SYNE2 (spectrin repeat containing nuclear envelope protein 2)
- TACSTD2 (tumor associated calcium signal transducer 2)
- TIMM8A (translocase of inner mitochondrial membrane 8A)
- TMPRSS3 (transmembrane serine protease 3)
- TPM2 (tropomyosin 2)
- TTN (titin)
- UFSP2 (UFM1 specific peptidase 2)
- WT1 (WT1 transcription factor)
- XPC (XPC complex subunit, DNA damage recognition and repair factor)
